Organism: Rattus norvegicus
Source: Alliance of Genome Resources disease annotations
Evidence codes: IEA electronic annotation

Associated genes (1):
- Invs (inversin): implicated via orthology, IEA based on INVS (Hsa), Invs (Mmu)

Disease: nephronophthisis 2
A nephronophthisis that has material basis in homozygous or compound heterozygous mutation in the INVS gene on chromosome 9q31.
Identifier: DOID:0111113
Synonyms: infantile nephronophthisis; infantile nephronophthisis 2; NPH2; NPHP2
Parent terms: is a nephronophthisis
